Organism: Rattus norvegicus
Source: Alliance of Genome Resources disease annotations
Evidence codes: IEA electronic annotation

Associated genes (1):
- Mthfr (methylenetetrahydrofolate reductase): implicated via orthology, IEA based on MTHFR (Hsa)

Further genes annotated to more specific terms (2):
- Alb (albumin)
- Xrcc1 (X-ray repair cross complementing 1)

Disease: cardia cancer
A cancer located in the gastric cardia.
Identifier: DOID:10548
Synonyms: Ca cardia - stomach; malignant neoplasm of cardia of stomach
Parent terms: is a stomach cancer
Child terms with annotated genes: gastric cardia carcinoma (2)
